Organism: Mus musculus
Source: miEAA, miRWalk GO mature

microRNAs (11):
mmu-let-7e mmu-let-7e-5p mmu-miR-124-3p mmu-miR-136-5p mmu-miR-149-5p mmu-miR-155-5p mmu-miR-181a-5p mmu-miR-340-5p mmu-miR-34b-5p mmu-miR-425-5p mmu-miR-7b-5p

microRNA set: GO0007252 i kappab phosphorylation
